# Secretory cell, Bone marrow, Lung Cancer

Organism: Mus musculus
Source: CellMarker 2.0
Tissue: Bone marrow
Condition: Lung Cancer

Marker genes (1):
- Sftpd (surfactant associated protein D): experiment (PMID 30979687)

Cell Ontology: CL:0000151
Papers: MUC5A (goblet cell marker), KRT5 (basal epithelial cell marker), SFTPD (secretory cell marker), EPCAM (pan-epithelial cell marker), CDH5 (endothelial cell marker), COL1A2 and ACTA6 (fibroblast markers). Immunity 2019 (PMID 30979687)
